GOBP_RESPONSE_TO_2_3_7_8_TETRACHLORODIBENZODIOXINE
Homo sapiens, MSigDB 2026.2.Hs, GO biological process

response to 2,3,7,8-tetrachlorodibenzodioxine

Exact source: GO:1904612

Members (8):
- CYP1A1 (cytochrome P450 family 1 subfamily A member 1)
- PDE2A (phosphodiesterase 2A)
- AHR (aryl hydrocarbon receptor)
- SPP1 (secreted phosphoprotein 1)
- SLC46A3 (solute carrier family 46 member 3)
- AVP (arginine vasopressin)
- TIPARP (TCDD inducible poly(ADP-ribose) polymerase)
- F7 (coagulation factor VII)
